Set: differential
Species: Homo sapiens
Database: Harmonizome dataset GeneRIF Biological Term Annotations
Set type: biological term
Association: gene-biological term associations from literature-supported statements describing functions of genes
Measurement: association by literature curation

Genes (1320):
A2M ABCA4 ABCB1 ABCB5 ABCC1 ABCC2 ABCD1 ABHD6 ABL1 ACACA ACACB ACADVL ACE ACKR3 ACO1 ACOT7 ACP5 ACTA1 ACTA2 ACTB ACTG1 ACVR2A ADA ADAM10 ADAM22
ADAMTS1 ADAMTS4 ADAMTS5 ADGRG1 ADIPOQ ADIPOR1 ADIPOR2 ADORA3 ADRA1B ADRA1D ADRA2A ADRA2B ADRA2C ADRB1 ADRB2 AFG3L2 AFP AGER AGR2 AGR3 AGT AGTR1 AICDA AIM2 AKT1
ALAS1 ALDH1A1 ALDH2 ALK ALPP ALYREF AMACR AMBP ANG ANGPT2 ANKRD1 ANKRD2 ANKRD26 ANXA10 APAF1 APBB2 APLN APOA1 APOBEC3G APOE APOL1 APP AQP1 AQP10 AQP2
AQP3 AQP4 AQP5 AR ARFGAP1 ARFGAP2 ARFGAP3 ARHGDIB ARHGEF12 ARID4A ARMS2 ART3 ARVCF ASB4 ASIC1 ASIC2 ATF1 ATF3 ATM ATP1A2 ATP2A1 ATP2A2 ATP6V0A1 ATR ATXN2
ATXN3 AURKA AVP B2M BACE1 BAG1 BAK1 BARD1 BAX BBC3 BCAN BCAR3 BCHE BCL2 BCL2A1 BCL3 BCL6 BCLAF1 BDKRB2 BDNF BECN1 BEST1 BGLAP BGN BHLHE41
BID BIRC2 BIRC3 BIRC5 BMP2 BMP4 BMP5 BMP7 BNIP3 BRAF BRCA1 BRD2 BRMS1 BTD BTNL2 BUB1B C1QBP C3 C4BPA C5AR1 CA12 CA2 CABP1 CABP7 CACNA1C
CACNG2 CALB2 CALD1 CALM1 CALN1 CALR CAMP CAMTA1 CASP1 CASP3 CASP8 CASP9 CASR CAV1 CAV3 CBX5 CCKAR CCL11 CCL13 CCL18 CCL2 CCL20 CCL5 CCL8 CCNA2
CCNB1 CCND1 CCNE1 CCNT1 CCR3 CCR4 CCR7 CD1A CD2 CD200 CD209 CD244 CD247 CD276 CD28 CD300A CD300C CD34 CD38 CD40 CD44 CD47 CD52 CD7 CD79A
CD81 CD8B CD96 CDA CDC25B CDC42 CDH1 CDH13 CDK1 CDK2 CDK2AP1 CDK9 CDKAL1 CDKN1A CDKN1B CDKN2A CDV3 CDX1 CDX2 CEACAM5 CEBPB CERK CETP CFH CFL1
CFL2 CFLAR CFTR CGA CGB3 CHD7 CHEK1 CHEK2 CHGA CHMP4C CHRDL2 CHRM3 CHRNA4 CHRNB4 CHST11 CHST12 CHST14 CHUK CKS2 CLASP1 CLCN6 CLDN1 CLDN12 CLDN18 CLDN4
CLDN5 CLDN7 CLDN8 CLDND1 CLEC1B CLU CNN1 CNP CNPY3 CNPY4 CNR1 CNR2 COL11A2 COL1A2 COL2A1 COL4A4 COMT CPS1 CRABP1 CRABP2 CREB1 CREBBP CRH CRHR1 CRHR2
CRIPTO CRK CRKL CRP CRX CRY1 CRYAB CSF1 CSF2 CSF3 CSNK1E CSPG4 CSPP1 CTAG1B CTCFL CTF1 CTLA4 CTNNB1 CTNND1 CTSK CTSL CUL4A CXADR CXCL1 CXCL10
CXCL12 CXCL8 CXCL9 CXCR4 CYB5B CYBA CYBB CYGB CYP11A1 CYP11B1 CYP11B2 CYP17A1 CYP19A1 CYP1A1 CYP1A2 CYP2A13 CYP2A6 CYP2B6 CYP2C19 CYP2C9 CYP3A4 CYP3A5 CYSLTR1 CYTH2 CYTH3
DBF4 DBH DBI DCC DCK DCTN1 DDB1 DDIT4L DDX39B DDX4 DEFB1 DEFB103B DEFB4A DGKH DIABLO DIO2 DISC1 DKK2 DLC1 DLG1 DLK1 DLL1 DLX3 DMBT1 DMD
DMP1 DNAJB1 DNM2 DNMT1 DNMT3A DNMT3B DOK1 DOK2 DPP6 DPPA2 DRD1 DRD2 DRD3 DRD4 DRD5 DSC2 DSG2 DSP DTL DTNBP1 DUOX1 DUOX2 DUSP5 DUSP6 DYNLL1
EDA EDN1 EDNRA EDNRB EEF1A1 EGF EGFR EGR1 EIF2S1 ELAVL1 ENO1 ENPP2 EP300 EPAS1 EPB41 EPHA7 EPHX1 EPHX2 EPO EPS15 ERAP2 ERBB2 ERBB3 ERBB4 ERCC1
ERCC2 ERCC6 ERCC8 ERF ERG ESR1 ESR2 ESRP1 ESRRA ESRRB ETS1 ETS2 ETV3 ETV6 EWSR1 EZH2 EZR F10 F2 F2R F2RL1 F2RL2 F3 F5 F8
F9 FAAH FABP5 FADD FANCC FAS FASLG FBN1 FBXW7 FCER1A FCGR2A FCGR2B FCGR3B FCN1 FGA FGF19 FGF2 FGF21 FGF4 FGFR1 FGFR2 FGFR4 FHL1 FKBP10 FKBP5
FLI1 FLT1 FMR1 FN1 FOLH1 FOLR1 FOS FOXE1 FOXM1 FOXO1 FOXO3 FOXP3 FRZB FSHB FST FSTL3 FUS FUT7 G3BP1 G6PC2 GAST GATA1 GATA2 GATA3 GATA4
GATA6 GCK GCNT1 GDF11 GDF15 GDF6 GDF7 GFAP GFOD2 GGT2P GH1 GHR GHRL GHRLOS GIP GIPR GJB1 GLI1 GLI3 GLP1R GLRA1 GLRA2 GLRX3 GMNN GNAQ
GNL3 GNRH2 GNRHR GPC1 GPC3 GPS2 GRB2 GREM1 GRID2IP GRIN2B GRM1 GRM2 GRM5 GRXCR2 GSK3B GSTP1 GUCA2A H1-0 H1-10 H2AX H3-3A HARS1 HAVCR2 HBA1 HBB
HBFQTL4 HBG1 HBG2 HDGF HEY2 HFE HGF HIF1A HIP1 HIP1R HIPK2 HK1 HLA-B HLA-DQA1 HLA-DQB1 HLA-DRB1 HLA-DRB4 HLA-E HLA-G HMGA1 HMGA2 HMGB1 HMMR HMOX1 HNF1A
HNF1B HNF4A HNRNPA1 HNRNPD HOXA1 HOXB7 HOXD10 HP HRAS HSD3B1 HSF1 HSF4 HSPA4 HSPA9 HSPB1 HSPB2 HSPB6 HSPBP1 HSPD1 HSPG2 HTR2A HTR3D HTR4 HTRA1 HTT
HYAL2 IAPP IDH1 IDH2 IDO1 IFI16 IFI27 IFIH1 IFNA2 IFNAR1 IFNAR2 IFNB1 IFNG IFNGR1 IFNL1 IGF1 IGF1R IGF2 IGF2BP1 IGF2BP2 IGF2BP3 IGF2R IGFBP3 IGFBP5 IGK
IGL IKBKB IKZF1 IKZF2 IKZF3 IL10 IL12A IL12RB2 IL13 IL13RA2 IL15 IL17A IL1A IL1B IL1R1 IL1RN IL2 IL21 IL23A IL23R IL2RA IL32 IL3RA IL4 IL4R
IL6 IL7R IL9 ING1 INHA INHBA INHBC INHBE INS INSR IQGAP1 IRAK1 IRAK2 IREB2 IRF1 IRF3 IRF4 IRF5 IRGM IRS1 IRS2 ITCH ITGA2 ITGA6 ITGA9
ITGAE ITGAM ITGAX ITGB1 ITGB2 ITGB3 ITIH1 ITM2B ITPR1 ITPR3 JAK2 JPH3 JUN KAT2B KCNH2 KCNJ12 KCNMB1 KCNMB2 KCNN2 KCNQ4 KCNQ5 KDR KHDRBS1 KIF2A KIF6
KIR2DL4 KIR2DS2 KIR3DL1 KIT KLB KLF10 KLF2 KLF5 KLHDC1 KLHDC2 KLK1 KLK10 KLK14 KLK15 KLK2 KLK3 KLK6 KLRK1 KMT2A KRAS KRT14 KRT17 KRT18 KRT19 KRT20
KRT7 KRT8 L1CAM LACTB LAIR1 LAMP1 LAMP2 LCN2 LDLR LDOC1 LEF1 LEP LEPR LGALS1 LGALS3 LGALS3BP LGALS9 LHB LHCGR LMO2 LOX LOXL1 LPA LPL LRAT
LRP5 LRP6 LRP8 LRRC26 LRRK2 LTA4H LTB LTBP1 LTF LUM MAF MALAT1 MAOA MAOB MAP2 MAP2K4 MAP2K7 MAP3K1 MAP3K8 MAPK1 MAPK11 MAPK14 MAPK3 MAPK8 MAPT
MARVELD2 MAT2A MBD1 MBL2 MC3R MC4R MCAM MCM7 MDM2 ME1 MECP2 MED1 MET MGST1 MICA MICAL1 MICAL2 MIER1 MIR125A MIR140 MIR143 MIR146A MIR181B1 MIR181B2 MIR183
MIR185 MIR190A MIR203A MIR21 MIR223 MIR24-2 MIR31 MIR34C MIR379 MIR95 MIRLET7A1 MITF MKI67 MLANA MLH1 MLLT10 MLNR MME MMP1 MMP13 MMP14 MMP2 MMP7 MMP9 MNDA
MS4A1 MSH2 MSH6 MSLN MSMB MSN MSTN MT1G MTHFR MTMR2 MTOR MUC1 MUC15 MUC2 MUC20 MUC5AC MUM1 MVK MYB MYBPC3 MYC MYD88 MYH9 MYL2 MYO3A
NAMPT NAPEPLD NAPSA NAT2 NAT8 NBN NCAM1 NCF1 NCOA1 NCOA2 NCOA3 NCOR1 NCOR2 NCR1 NCR3 NEDD4L NES NEWENTRY NF1 NFATC1 NFATC2 NFATC4 NFE2L2 NFKB1 NGF
NGFR NHS NKX2-1 NKX2-2 NKX2-3 NKX2-5 NOD2 NOS1 NOS2 NOS3 NOTCH1 NOTCH3 NOTCH4 NOX4 NPC1L1 NPM1 NPM2 NPPB NPSR1 NPY NQO1 NR1H4 NR1I2 NR2C1 NR2C2
NR3C1 NR3C2 NR4A2 NR5A1 NR5A2 NRAS NRG1 NRL NRP1 NRP2 NT5C2 NT5C3A NT5E NTRK1 NTRK2 NTRK3 NUF2 NUP98 OAS1 OAS2 OAS3 OAZ1 OCLN ODC1 OLFM4
OLIG2 OPA1 OPCML OPRM1 ORAI1 ORAI3 OXTR PAEP PAH PAPPA PARK7 PARP1 PAX2 PAX5 PAX8 PCBP2 PCNA PCSK2 PCSK9 PDCD1 PDCD1LG2 PDCD6 PDCL PDE5A PDE9A
PDGFA PDGFB PDGFRA PDGFRB PDPN PDX1 PENK PEPD PER2 PGR PHB1 PHF2 PHLPP1 PI3 PICALM PIK3CA PIK3CB PIM1 PITX2 PKM PLA2G4A PLAT PLAU PLAUR PLD1
PLD2 PLG PLK1 PLSCR3 PLXNB1 PML POU2AF1 POU2F1 POU2F2 POU4F1 POU5F1 PPARA PPARD PPARG PPARGC1A PPOX PPP1CA PPP1CC PPP1R13L PPP1R9B PPP2R2B PRDM9 PRDX3 PRDX4 PRF1
PRKAA1 PRKAB1 PRKCA PRKCB PRKCE PRKCG PRKCZ PRKN PRL PRLR PRNP PROC PROM1 PRPF31 PSAT1 PSCA PSEN1 PSEN2 PSG1 PSMB7 PSMB9 PSMD4 PSMD7 PTCH1 PTEN
PTGDS PTGER2 PTGER4 PTGIR PTGS1 PTGS2 PTK2 PTPN1 PTPN22 PTPRC PTPRJ PURG PXN PZP RAB11A RAC1 RAC2 RACK1 RAD51 RAD52 RAF1 RALA RALB RALBP1 RAP1A
RAP1B RAP2B RARA RARB RARRES2 RASSF1 RAVER1 RB1 RBMY1A1 RBP1 RBP4 RDH8 RDM1 RDX RELN RET RETN RGS2 RGS4 RHOA RHOB RHOH RIGI RNASE3 RNF14
RNF8 ROCK1 ROCK2 RPA1 RUNX1 RUNX1T1 RUNX2 RXRA RXRG S100A1 S100A4 S100A6 S100A8 S100A9 SAA1 SATB1 SATB2 SCGB2A2 SCN9A SCTR SCUBE1 SDC1 SDC3 SECISBP2 SELPLG
SEMA4D SENP3 SENP7 SEPTIN9 SERPINA1 SERPINB2 SERPINE1 SERPINF1 SERPING1 SFN SFRP2 SFTPA1 SFTPB SFTPD SH2D3A SH2D3C SIGMAR1 SIRT1 SIRT5 SKIL SLAMF7 SLC12A1 SLC14A1 SLC1A2 SLC22A1
SLC22A16 SLC22A2 SLC22A3 SLC23A2 SLC25A15 SLC29A1 SLC2A1 SLC2A3 SLC2A4 SLC2A9 SLC39A14 SLC39A8 SLC4A1 SLC4A7 SLC6A2 SLC6A3 SLC6A4 SLC9A3 SLIT2 SLX4IP SMAD2 SMAD3 SMAD4 SMAD7 SMARCA4
SMARCB1 SMN1 SMTN SNAI2 SNAP25 SNCA SNCB SND1 SNRNP200 SOCS1 SOCS3 SOD1 SOD2 SORBS1 SORCS1 SOS1 SOST SOX2 SOX9 SP1 SP3 SP4 SPAG11B SPATA12 SPATS2L
SPHK1 SPHK2 SPI1 SPINK1 SPON1 SPP1 SQLE SRC SRD5A1 SRD5A2 SREBF1 SRSF2 SRSF3 SRSF5 SRSF9 SSTR2 SSTR5 ST14 ST2 ST3GAL1 STAR STARD3 STAT1 STAT3 STAT6
STIM1 STIM2 STIP1 STK3 STMN1 STOX1 SULF2 SULT1A1 SULT1A3 SULT2B1 TAC4 TACR1 TAF4 TAF4B TAFAZZIN TAP2 TARDBP TAS2R39 TAS2R8 TBL1XR1 TBXA2R TBXT TCF7L2 TDP2 TEK
TERT TEX101 TF TFE3 TFF3 TFPI TFRC TG TGFB1 TGFB2 TGFB3 TGFBI TGFBR2 TGFBR3 TGM2 TGS1 TH THOC1 THRA THRB TIA1 TIAM1 TIE1 TIMP1 TIMP2
TIMP3 TLE1 TLN2 TLR1 TLR2 TLR3 TLR4 TLR7 TLR8 TLR9 TNC TNF TNFAIP3 TNFRSF10A TNFRSF11A TNFRSF11B TNFRSF8 TNFSF10 TNFSF11 TNFSF12 TNFSF13 TNFSF13B TNMD TNNI3 TNS2
TNS3 TNXB TOP1 TOP2A TP53 TP63 TP73 TPMT TPO TRIM22 TRIM5 TRIP10 TRPA1 TRPM1 TRPV1 TSC22D1 TSG101 TSHR TSLP TSPAN1 TST TTF1 TTN TTR TWIST1
TXN TXNIP TYMS TYRP1 U2AF1L4 UBAP1 UBTF UGT1A1 UGT1A4 UGT2B7 UMOD UNG UPK2 USF1 USP18 UTS2R VCAM1 VCL VDR VEGFA VEGFD VHL VIP VIPR1 VLDLR
VWF WFDC2 WNT11 WNT2B WNT5A WNT7B WRN WWC1 WWOX XAF1 XIAP XPA YBX1 YEATS4 YY1 ZAP70 ZBTB33 ZFPM1 ZNF224 ZRANB2
